Organism: Homo sapiens
Source: Human Phenotype Ontology gene annotations
Further genes annotated only to more specific terms: 1430

Genes with this phenotype in their diseases (15):
- BLM (BLM RecQ like helicase): Bloom syndrome (ORPHA:125, frequent)
- CDK10 (cyclin dependent kinase 10): Al Kaissi syndrome (OMIM:617694)
- GALC (galactosylceramidase): Infantile Krabbe disease (ORPHA:206436, occasional)
- IGFALS (insulin like growth factor binding protein acid labile subunit): Short stature due to primary acid-labile subunit deficiency (ORPHA:140941, occasional)
- PGAP2 (post-GPI attachment to proteins 2): Hyperphosphatasia-intellectual disability syndrome (ORPHA:247262, occasional)
- PGAP3 (post-GPI attachment to proteins phospholipase 3): Hyperphosphatasia-intellectual disability syndrome (ORPHA:247262, occasional)
- PIGL (phosphatidylinositol glycan anchor biosynthesis class L): Hyperphosphatasia-intellectual disability syndrome (ORPHA:247262, occasional)
- PIGO (phosphatidylinositol glycan anchor biosynthesis class O): Hyperphosphatasia-intellectual disability syndrome (ORPHA:247262, occasional)
- PIGP (phosphatidylinositol glycan anchor biosynthesis class P): developmental and epileptic encephalopathy, 55 (OMIM:617599)
- PIGV (phosphatidylinositol glycan anchor biosynthesis class V): Hyperphosphatasia-intellectual disability syndrome (ORPHA:247262, occasional)
- PIGW (phosphatidylinositol glycan anchor biosynthesis class W): Hyperphosphatasia-intellectual disability syndrome (ORPHA:247262, occasional)
- PIGY (phosphatidylinositol glycan anchor biosynthesis class Y): Hyperphosphatasia-intellectual disability syndrome (ORPHA:247262, occasional)
- PSAP (prosaposin): Infantile Krabbe disease (ORPHA:206436, occasional)
- SIN3A (SIN3 transcription regulator family member A): SIN3-related intellectual disability syndrome due to a point mutation (ORPHA:500166, frequent)
- SIN3B (SIN3 transcription regulator family member B): SIN3-related intellectual disability syndrome due to a point mutation (ORPHA:500166, frequent)

Phenotype: Decreased head circumference
An abnormally reduced head circumference in a growing child. Head circumference is measured with a nonelastic tape and comprises the distance from above the eyebrows and ears and around the back of the head. The measured HC is then plotted on an appropriate growth chart. Microcephaly is defined as a head circumference (HC) that is great than two standard deviations below the mean of age- and gender-matched population based samples. Severe microcephaly is defined with an HC that is three standard deviations below the mean.
Identifier: HP:0040195
Parent terms: is a Abnormality of skull size
Child terms with annotated genes: Microcephaly (1431); Mild microcephaly (19)
